DCHS1 (Homo sapiens): relations recorded in MSigDB transcription factor motif sets

DCHS1 has its expression controlled by AHR; CDX2; DBP; ESR1; ESRRA; FOXJ2; HNF1A; HNF4A; JUN; LEF1; MAZ; MYC; MYCN; NR2F2; PAX4; POU1F1; SMAD1; SRY; TFCP2; VDR.